Gene set: Neuroepithelioma
Species: Homo sapiens
Database: Enrichr library Rare Diseases AutoRIF ARCHS4 Predictions
Set type: genes associated with a disease
Resource: https://amp.pharm.mssm.edu/geneshot/

Genes (200):
ACADVL, ACIN1, ACSM5, ACTN4, ADIPOR2, AGPAT3, AKT1, ALB, ALDH4A1, ANAPC2, ANKRD52, ANXA11, AP3D1, APH1A, APOH, ARG1, ARHGEF10L, ARHGEF11, ARHGEF2, ASGR2, ATRN, ATXN2L, ATXN7L3, BAG6, BLTP2,
BOK, C4A, C8A, C8B, CAPN1, CAPNS1, CCAR2, CDC42BPB, CENPB, CERS2, CHMP4B, CHPF2, CIC, CLCN7, CLPTM1, CLUH, CMTR1, CNOT12, CPB2, CTDSP1, CTDSP2, DLST, DNAJC5, DNM2, EIF4G1,
EPHX1, ERF, ERGIC1, ESRRA, F2, FAM120A, FAM168B, FBRS, FGL1, FLII, FTCD, FURIN, GAA, GAK, GANAB, GJB1, GLUD1, GNAI2, GNB1, GNB2, GPR107, GRAMD4, GRINA, H6PD, HDLBP,
HNRNPUL1, HP, HTT, IL13RA1, ILRUN, INF2, INPPL1, INTS1, ISY1-RAB43, ITIH1, ITIH4, KDM5C, KHNYN, KIAA2013, KIF1C, KLF16, LAMP1, LASP1, LRP10, LRP5, MAPKAPK2, MAT1A, MBL2, MFN2, MGAT1,
MGAT4B, MINK1, MOGS, MPRIP, MYH9, MYO1C, MYO9B, NACC1, NAGLU, NCOR2, NDST1, NFE2L1, NOMO1, NOMO2, NOP9, NUCB1, OGDH, OGFR, ORM2, ORMDL3, P4HB, PACSIN2, PAH, PBX2, PC,
PCNX3, PHRF1, PLEKHM2, PLXNB2, PNPLA6, POR, PPARD, PPP1R12C, PPP1R9B, PPP6R1, PPP6R2, PRKACA, PRKCSH, PROC, PRRC2A, PTPA, PTPN23, RAB35, RAB5B, RAB5C, RAPGEF1, REXO1, RP5-966M1.6, RPS6KA4, RRBP1,
RUSF1, RXRA, SBF1, SBNO2, SCAF1, SDF4, SEC16A, SEC16B, SEC61A1, SEPTIN9, SERPINF2, SH3BP5L, SLC12A4, SLC38A10, SLC39A14, SLC39A7, SLC4A2, SMG5, SNX33, STRN4, SUN2, SUPT6H, SURF4, SZRD1, TAOK2,
TBC1D2B, TBC1D9B, TFE3, TGOLN2, TJP2, TLN1, TM9SF4, TMBIM1, TMEM127, TMEM259, TMEM63B, TPCN1, TRAF7, U2AF2, UPF1, USF2, USP19, WDR1, WDR81, WDTC1, XAB2, ZC3H7B, ZDHHC5, ZNF865, ZSWIM8
